Set: KEGG_MEDICUS_REFERENCE_REGULATION_OF_SERCA
Species: Homo sapiens
Database: MSigDB 2026.2.Hs, KEGG MEDICUS pathways
Description: Pathway Definition from KEGG: (PLN,SLN,MLN,ELN,ALN) -| ATP2A. Regulation of SERCA. Pathway ID: N01646. Pathway type: Reference. Pathway class: nt06528 Calcium signaling.
Exact source: N01646

Members (8):
- ARLN (allregulin)
- MLN (motilin)
- ATP2A1 (ATPase sarcoplasmic/endoplasmic reticulum Ca2+ transporting 1)
- PLN (phospholamban)
- ATP2A3 (ATPase sarcoplasmic/endoplasmic reticulum Ca2+ transporting 3)
- SLN (sarcolipin)
- ELN (elastin)
- ATP2A2 (ATPase sarcoplasmic/endoplasmic reticulum Ca2+ transporting 2)
